# KLF3 (KLF transcription factor 3)

Organism: Homo sapiens
Source: ChEA3 tissue library, cervix
Content: genes co-expressed with the factor in samples of this tissue

Co-expressed genes (300):
JHY, UBE2H, TPM4, HEBP2, WWTR1, GPRASP2, FOXO3, TCAF1, CTDSP2, ECM1, FOXO1, ITM2C, TNFSF12, HOXA13, WBP1L, PHC2, ZMYND11, CCDC92, PTPRA, RAB23, C12orf75, PTPN21, TAX1BP3, SEPTIN10, MMP14,
PHF2, ZNF532, TGFB1I1, ADD1, MARF1, SAP30L, NBL1, HGSNAT, PEA15, ZDHHC1, NIPAL2, PRKAR1A, SEC24D, PTPN13, ZNF606, EVA1B, NR2F2, IRS1, TPST1, LCA5, FAM114A1, APPL2, DYRK3, SGCB, LRRC66,
PCDHGB2, MYO1D, NT5E, CILK1, ABR, TSPAN9, PTTG1IP, TRIM8, RAI14, GNA12, BMPR2, ZBTB4, PBX1, RANBP10, TEAD2, EPS8, SFRP1, CALD1, MICU3, NPR2, CYP7B1, RBM24, CYP39A1, SLC7A8, NRP2,
CLIC4, MYZAP, NYNRIN, CCNG2, COL1A2, PTGES3P1, MIMS2, THBS2, XG, FNDC4, ITM2B, PALLD, DKK3, MICAL1, HS3ST3A1, MDK, TPT1, PLAT, PAM, PRKG2, RNF144A, TENM4, PCDHGA3, MAPK10, LPAR1,
LOX, PLPP4, RET, COL6A2, ISLR, PCDHGB4, MAP4K4, PCDHGB3, BACE1, CEMIP, EIF4EBP2, VGLL4, DIP2C, LAYN, AEBP1, SRPX2, ZMIZ1, COL14A1, AXIN2, SH3D19, PCDHGA11, MTCL3, KANK2, PTK7, MEX3C,
CORO2B, EEPD1, CTSO, SELENOP, GSC, CPXM1, COL6A1, ZNF184, DSTNP1, H2BW2, NEFM, AASS, MAGEH1, GAS2, EMILIN1, AIDA, EVC2, ADAM33, GPRC5B, LRCH2, TMSB15A, TMOD1, DPYSL3, TIMP2, ELFN1,
MXRA8, XPNPEP2, PCDHB3, SNAP91, DACT1, PLEKHA4, COL24A1, PCDHGA4, THY1, MAP1B, CADPS2, RAB9B, IGFBP6, COL1A1, PCDHGB7, COL6A3, C1QTNF5, CTTNBP2, RNF11, SPSB1, FMOD, TRAM2, PCDHGA2, ZNF491, SLC2A12,
HFM1, CD248, PKIA, PROS1, C1R, WNT2, DIXDC1, PKIG, STIMATE, LSM14A, ORMDL3, DCN, SPATA18, GNA14, FGF7, MAP1A, COL8A2, SMAD4, CLIP4, PCDHB5, GPR161, RP11-49C9.2, NFATC4, HEPH, SPON2,
KIF3C, MXRA5, TSHZ3, SGIP1, LRRCC1, PCDHA3, WT1, USP9YP21, VEZF1, NDN, TRIB2, RANBP9, HOXD13, METTL24, ADAMTS7, TCEAL2, PRRX1, AC026369.1, MMP2, PDZRN3, FAM162B, LL0XNC01-240C2.1, GPRASP1, EPDR1, PTGFR,
MAGED4, PCDHA6, LUM, CRACD, ZNF436, BEND6, CTSK, CLIP2, CTD-2514C3.1, KDSR, MAGED4B, TSHZ1, SERPINF1, RSPO1, EHD3, PTPN9, EFEMP2, TSPYL5, UBE2E3, VAT1L, PARP4, STON1, MFGE8, WNT5B, GTF2IP4,
CYYR1, FAP, BRINP1, LOXL1, FIG4, ETV1, CYS1, ABCA10, NLGN1, CLDN23, MAPK6, KCND2, MMP16, TMEM200A, HSD17B14, LRFN5, ANGPTL2, PCDHGA12, CUL4B, BGN, CST3, PCDHB7, IL20RA, ZSCAN23, EVX2,
BCL2L10, CDO1, SMARCE1, ATP5PBP5, MXRA5Y, ZNF502, CDH20, ZFP36L2, PCDHGB5, APBB1, RP11-798K23.5, NAB2, MAP6, TMEFF1, PWWP3B, HERPUD2, DOK5, VAT1, SERPING1, RAB6A, NFIX, MAP10, GPC6, KIAA1755, AMOT
